# brain infarction

Organism: Xenopus tropicalis
Source: Alliance of Genome Resources disease annotations
Evidence codes: IEA electronic annotation

A cerebrovascular disease that is characterized by tissue necrosis located in the brain, resulting from inadequate blood flow through the brain.

Associated genes (51):
- cacna2d1 (calcium channel, voltage-dependent, alpha 2/delta subunit 1): marker via orthology, IEA based on Cacna2d1 (Rno)
- mgp (matrix Gla protein): marker via orthology, IEA based on Mgp (Rno)
- cxcl10 (C-X-C motif chemokine ligand 10): marker via orthology, IEA based on Cxcl10 (Rno)
- ctsb (cathepsin B): marker via orthology, IEA based on Ctsb (Rno)
- dcx (doublecortin): marker via orthology, IEA based on Dcx (Rno)
- rbfox3 (RNA binding fox-1 homolog 3): marker via orthology, IEA based on Rbfox3 (Rno)
- msi1 (musashi RNA binding protein 1): marker via orthology, IEA based on Msi1 (Rno)
- aif1l (allograft inflammatory factor 1-like): marker via orthology, IEA based on Aif1 (Rno)
- tpcn2 (two pore segment channel 2): marker via orthology, IEA based on Tpcn2 (Rno)
- tbxas1 (thromboxane A synthase 1): implicated via orthology, IEA based on Tbxas1 (Rno)
- calcrl (calcitonin receptor like receptor): marker via orthology, IEA based on Calcrl (Rno)
- LOC100491214 (matrix metalloproteinase-18): marker via orthology, IEA based on Mmp8 (Rno)
- htr2b (5-hydroxytryptamine (serotonin) receptor 2B, G protein-coupled): marker via orthology, IEA based on Htr2b (Rno)
- ctsg (cathepsin G): marker via orthology, IEA based on Gzmb (Rno)
- prcp (prolylcarboxypeptidase): marker via orthology, IEA based on Prcp (Rno)
- LOC100491547 (matrix metalloproteinase-18): marker via orthology, IEA based on Mmp8 (Rno)
- adnp (activity-dependent neuroprotector homeobox): implicated via orthology, IEA based on Adnp (Rno)
- aldh2 (aldehyde dehydrogenase 2 family member): implicated via orthology, IEA based on ALDH2 (Hsa)
- gpnmb (glycoprotein nmb): marker via orthology, IEA based on Gpnmb (Rno)
- hif1a (hypoxia inducible factor 1 subunit alpha): implicated via orthology, IEA based on Hif1a (Rno)
- LOC105946938 (interleukin-1 beta-like): marker via orthology, IEA based on Il1b (Rno)
- pbx1 (pre-B-cell leukemia homeobox 1): marker via orthology, IEA based on Pbx1 (Rno)
- ppp1r1b (protein phosphatase 1 regulatory inhibitor subunit 1B): marker via orthology, IEA based on Ppp1r1b (Rno)
- becn1 (beclin 1, autophagy related): marker via orthology, IEA based on Becn1 (Rno)
- hgf (hepatocyte growth factor): implicated via orthology, IEA based on Hgf (Rno)
- mmp9.2 (matrix metallopeptidase 9 gene 2): marker via orthology, IEA based on MMP9 (Hsa)
- mdk (midkine): implicated via orthology, IEA based on Mdk (Rno)
- parg (poly(ADP-ribose) glycohydrolase): implicated via orthology, IEA based on Parg (Rno)
- adk (adenosine kinase): implicated via orthology, IEA based on Adk (Rno)
- kcnk6 (potassium channel, two pore domain subfamily K, member 6): marker via orthology, IEA based on Kcnk6 (Rno)
- LOC100494903 (intercellular adhesion molecule 5): marker via orthology, IEA based on ICAM1 (Hsa)
- cxcl9 (C-X-C motif chemokine ligand 9): marker via orthology, IEA based on Cxcl10 (Rno)
- svep1l (sushi, von Willebrand factor type A, EGF and pentraxin domain containing 1 like): implicated via orthology, IEA based on CFH (Hsa)
- hmgb1 (high mobility group box 1): implicated via orthology, IEA based on Hmgb1 (Rno)
- cfh (complement factor H): implicated via orthology, IEA based on CFH (Hsa)
- igf2 (insulin like growth factor 2): marker via orthology, IEA based on Igf2 (Rno)
- adm (adrenomedullin): implicated via orthology, IEA based on ADM (Hsa)
- mhc2-daa (major histocompatibility complex, class II, DA alpha): implicated via orthology, IEA based on HLA-DQA1 (Hsa)
- alox5ap (arachidonate 5-lipoxygenase activating protein): implicated via orthology, IEA based on ALOX5AP (Hsa)
- hnmt (histamine N-methyltransferase): implicated via orthology, IEA based on Hnmt (Rno)
- LOC100497496 (coagulation factor XIII B chain): implicated via orthology, IEA based on CFH (Hsa)
- meis2 (Meis homeobox 2): marker via orthology, IEA based on Meis2 (Rno)
- cyp11b1 (cytochrome P450 family 11 subfamily B member 1): marker via orthology, IEA based on Cyp11b1 (Rno)
- mmp14 (matrix metallopeptidase 14): marker via orthology, IEA based on Mmp14 (Rno)
- il1b (interleukin 1 beta): marker via orthology, IEA based on Il1b (Rno)
- tnf (tumor necrosis factor): marker via orthology, IEA based on Tnf (Rno)
- adipoq (adiponectin, C1Q and collagen domain containing): implicated via orthology, IEA based on Adipoq (Rno)
- nes (nestin): marker via orthology, IEA based on Nes (Rno)
- cyp2r1 (cytochrome P450 family 2 subfamily R member 1): implicated via orthology, IEA based on CYP2R1 (Hsa)
- LOC100494743 (intercellular adhesion molecule 5): marker via orthology, IEA based on ICAM1 (Hsa)
- arrb2 (arrestin beta 2): marker via orthology, IEA based on Arrb2 (Rno)

Further genes annotated to more specific terms (231):
mhc1-uba7.2, creb1, mhc1-uba13.2, c3, mhc1-uba16.2, bdnf, dicer1, hdac9, htra2, XB5802829, anxa1, snap91, LOC116408033, kalrn, cd86, mhc1-uaa, calcb, adora1, casp9, rgma, casp6, map2, mhc2-dab, brinp3, ptgis,
ngfr, apoe, LOC100490728, gsk3b, itgad, pawr, slc9a1, sirt1, ireb2, crp.2, th, LOC100492134, aqp4, bad, nox1, hspa4, fgf2, myrf, aifm1, mhc1-uba13.3, mhc1-uba15, LOC100497762, mhc1-uda, mhc1-uba1.2, egr4,
lipg, ptprz1, phactr1, pdgfrb, apoa5, grin2b, hamp, slc2a1, mapt, ltc4s, mhc1-uba7.5, grin2a, hdac5, LOC100496716, dynll1, app, hdac4, LOC101734099, a2mb, alb, mhc1-uba14, casp3.2, bax, shh, cbs,
thbd, mthfr, f5, LOC100491668, vegfb, ephx2, crtc1, egr2, mhc1-uba4, ercc6, f2, mhc1-uba16, mhc1-uba5, mhc1-uba16.3, npy, gch1, parp1, runx1, tgfb1, mhc1-uba12, f12, slc6a1, htra4, park7, serpine1,
cxcr3.2, LOC100492966, htra1, LOC100485927, grin3b, bhmt, arc, pdgfra, mhc1-uba6, hmox1, pla2g7, gapdh, azgp1 (provisional), nos2, crp.1, irf4, nqo1, anxa1.3, grin1, agt, ndufa13, grin3a, mhc1-uca, has2, folh1,
ngf, LOC101735096, upp1, nfkbia, nae1, tlr2, slc12a2, camk2a, LOC100494223, il6, cartpt, tyms, ace, LOC100497748, nrg1, notch3, pon2, itga9, vegfa, mhc1-uba13.5, rpl28, ghsr, smo, ghrl, eif2s1,
pdx1, bnip3, kcnn4, ntrk2, gpx3, tnfrsf11b, bnip3l, hnf1a, gdnf, ogg1, apcs.2, mhc1-uba13, slc1a2, ap2b1, serpinf1, f7, epo, il18, crh.2, LOC100497914, ltc4s.2, g6pd, cldn5, LOC116407803, vim,
ace2, epn1, mhc1-uba2.2, nampt, mhc1-uba2, hvcn1, egr1, mt3, apcs.3, gsn, prkcg, ak1, crh, LOC108646250, bcan, lta, ncam1, lig3, mag, epcam, plat, gap43, csf3, prtn3, LOC100487834,
LOC100496615, grpel1, a2m, apaf1, mhc1-uba7.3, pros1, agxt2, rbp4, xrcc1, tomm40, LOC101734387, mhc1-uba7.4, plg, mhc1-uba7.6, sod1, mhc1-uba16.4, mhc1-uba13.4, apob, fadd, mtr, dnmt3a, mr1l, mtor, LOC100491968, sos1,
bcl2, nfe2l2, polb, LOC108644500, mapk1, tnfrsf1a

Identifier: DOID:3454
Synonyms: anterior cerebral circulation infarction; Anterior Circulation Brain Infarction; brain infarctions; Brain Venous Infarction; brain venous infarctions; posterior circulation brain infarction
Parent terms: is a stroke; is a brain ischemia; is a cerebrovascular disease
Child terms with annotated genes: cerebral infarction (245)
